Organism: Homo sapiens
Source: Probes & Drugs

Targets (5):
- ADRA2C (adrenoceptor alpha 2C): biochemical pActivity 5.34
- ADRA2A (adrenoceptor alpha 2A): biochemical pActivity 5.34
- RYR2 (ryanodine receptor 2): biochemical pActivity 7.0
- ADRA2B (adrenoceptor alpha 2B): biochemical pActivity 5.34
- PNMT (phenylethanolamine N-methyltransferase): biochemical pActivity 5.39

Compound: PD182779
